Organism: Caenorhabditis elegans
Source: WormBase anatomy annotations

Genes expressed here (2):
- fkh-2 (Forkhead box protein fkh-2): WBPaper00004461
- pes-1 (Forkhead box protein pes-1): WBPaper00001926

Structure: Dpppa
embryonic cell
Identifier: WBbt:0006482
Parent terms: is a embryonic cell
